# GO0001706 endoderm formation

Organism: Rattus norvegicus
Source: miEAA, miRWalk GO mature

microRNAs (1):
- rno-miR-1-3p
